Gene list: regulation of hydrolase activity (GO:0051336)
Species: Caenorhabditis elegans
Database: WormEnrichr library GO Biological Process GeneRIF Predicted zscore
Set type: genes predicted for the term from their co-expression with genes already linked to it

Genes (200):
afd-1, ain-2, ajm-1, ama-1, apa-2, arrd-4, atf-6, attf-3, baz-2, bed-2, bet-2, C06B8.7, cam-1, cbp-1, ccr-4, cdc-25.2, cdh-4, ced-11, ceh-20, chd-3, chd-7, cls-3, cnk-1, cnt-2, coh-1,
crb-1, csk-1, daf-1, daf-19, ddr-2, dep-1, dgn-1, din-1, dip-2, dlg-1, dpy-21, dpy-22, dpy-27, dys-1, ebax-1, efn-4, egl-27, elks-1, epc-1, epn-1, F07C6.4, F14B4.1, F20C5.6, F26F12.3, F46H5.4,
F47G4.4, F53B3.5, F54C8.6, fmil-1, fnip-2, gck-4, gei-4, gei-8, gex-2, gogo-1, gpb-1, grdn-1, grk-1, gsp-2, hbl-1, hecd-1, hmp-1, hmr-1, hrpr-1, igcm-3, jac-1, jmjd-2, jmjd-3.1, K09F5.6, K10C3.4,
kal-1, lat-1, ldb-1, let-418, let-526, let-711, let-765, lgl-1, lin-17, lin-59, lin-66, lit-1, lrch-1, lrk-1, lron-11, lrp-2, lst-6, mab-20, madd-2, magi-1, mbk-2, mel-11, mep-1, mig-10, mig-38,
miz-1, mrck-1, mtm-3, mtm-5, myrf-2, ncam-1, ncx-3, nhl-2, nlr-1, nosr-1, nsy-1, nurf-1, ogt-1, osg-1, pac-1, pbrm-1, phkb-1, pis-1, pkn-1, plx-1, plx-2, pqn-41, pqn-80, pqn-87, ptp-3,
R04E5.8, rbc-1, rbc-2, rga-9, rho-1, rig-1, rig-4, rin-1, rpi-2, rpm-1, sam-10, sax-3, sax-7, scc-3, scd-1, sdn-1, set-16, set-19, set-26, skr-21, sma-1, sma-9, snrp-200, snx-27, sop-2,
sor-1, spat-3, spc-1, spk-1, src-1, ssl-1, sup-26, sup-37, sur-2, swsn-1, syd-2, syg-1, syg-2, T09B4.5, T26C12.3, tam-1, ten-1, toca-1, toe-4, tol-1, top-2, tres-1, tsct-2, ttyh-1, unc-16,
unc-26, unc-33, unc-34, unc-40, unc-44, unc-5, unc-70, unc-73, unc-84, vab-1, vab-15, vps-50, W03G11.4, wdfy-3, wnk-1, xpo-1, Y39G10AR.11, Y50D7A.8, Y64G10A.7, Y75B8A.6, zag-1, zfp-1, ZK287.1, zoo-1, ztf-6
